Organism: Homo sapiens
Source: Enrichr
Each entry lists genes read from a pathway figure of a published paper.

PMC4268999 F2: BAD, BCL2, PTEN, TSC2, PDK1, MTOR, MDM2
PMC4269339 F2: EGF, STAT1, STAT3, IFNG, IL6R, TAP2, TAP1, EGFR
PMC4270317 F5: MALL, CDK7, FAP, CDK2, BUB3, F5
PMC4271569 F8: CNTF, MOG, CHAT, NEFH, GFAP, NGF
PMC4271744 F1: JUND, SP3, HRAS, RARA, GRB2, ESR1
PMC2879143 F3: ROCK1, APC, MAPT, FNTA, XIAP, ACIN1
PMC4272565 F6: BLM, CDK3, ATM, BRCA1, SMC1B, ATR, AURKB
PMC4273126 F3: SMAD3, SP1, MMP1, MMP2, TAP1, CYP2E1, MMP1A
PMC4273448 F7: TLR2, MYD88, IRAK2, TRAF6, IRAK4, TLR4
PMC4274748 F4: PSMD11, MYO15A, DRG2, NF1, PAM, NLK
PMC4275311 F1: MYC, ULK1, BRAF, ATG5, ATF4
PMC3115901 F4: CES1, CERS5, CERS6, GCLC, CES1D, SPTLC3, FFAR1
PMC4276148 F1: PXDN, XIAP, MYC, PTEN, SIRT1
PMC6446705 F2: NNMT, NAMPT, PARP1, NRK, NAPRT, CD38
PMC4276949 F1: HAL, HGF, MET, KLK4, TMPRSS13
PMC4277124 F12: NQO1, MAF, GSTA4, KEAP1, CUL3, GCLM
PMC4905314 F1: BECN1, TRAF2, EIF4E, MTOR, ATF4
PMC4279074 F4: TAFAZZIN, MCAT, CCN2, LPA, LAT
PMC4279092 F2: CD63, IL27, STAT3, EBI3, MTOR, ATG13
PMC6010520 F9: TBK1, IRF3, TLR9, DDX41, CGAS, IRF7
PMC4279367 F1: RB1, CDK6, CDK4, NF1, PTEN, MTOR
PMC6419954 F6: UNK, CYFIP1, PKN1, NOS1, GFAP, CRAT
PMC4280516 F2: OCLN, CD81, HRAS, EGFR, LDLR, CLDN1
PMC4280579 F7: IL22, CD4, APC, IL16, STAT3, IL22B
PMC6478801 F8: C9, STAT3, XIAP, BCL2, BAX, JAK2
PMC4811429 F6: GRK2, GSK3B, SHH, HHIP, SUFU, ARRB2
PMC4281477 F1: SKI, SMAD2, SMAD4, SMAD7, TGFBR1
PMC4281841 F2: CES1, PPARA, CES1D, DGAT2, FAS, CLOCK
PMC4281841 F3: ERP44, GALE, IRS1, DNAJB9, PDIA6
PMC6488142 F1: RPS6, PTEN, TSC2, TSC1, MTOR
PMC4282639 F6: TGFB1, TGFB2, CXCL2, CXCL1, IRF7, TGFBR1
PMC3567829 F9: CYLD, TRADD, TAB2, TAB1, ITCH
PMC4402192 F2: GSK3B, APC, CAT, LRP6, LRP5, SOST
PMC4284388 F3: LYN, SRC, SYK, VWF, PI3, RAC1, PLCG2
PMC4824143 F1: TGFB1, ATF2, SMAD3, SMAD2, SMAD4, TAB1, SMAD7
PMC4284744 F1: TGFB1, LRP1, BAD, ILK, MMP9, CCN2, TYR
PMC4149376 F8: SFRP4, BDNF, MAP2, DBH, WNT7A, CHAT, NGF, BSN
PMC4285816 F6: JUN, ATF1, STAT3, LORICRIN, NEB, TRAF2, ATF1-PS
PMC3404195 F6: MUC1, MUC2, STAT1, STAT3, CAV1, IFNG, IL6R, JAK1
PMC4287412 F9: APC, WNT3A, WNT5A, SOST, ROR2, DKK1, DKK2, SFRP1

Collection: PFOCR Pathways 2023
